galt
Homo sapiens, Harmonizome dataset GeneRIF Biological Term Annotations

galactose-1-phosphate uridylyltransferase. Galactose-1-phosphate uridyl transferase (GALT) catalyzes the second step of the Leloir pathway of galactose metabolism, namely the conversion of UDP-glucose + galactose-1-phosphate to glucose-1-phosphate + UDP-galactose. The absence of this enzyme results in classic galactosemia in humans and can be fatal in the newborn period if lactose is not removed from the diet. The pathophysiology of galactosemia has not been clearly defined. Two transcript variants encoding different isoforms have been found for this gene. [provided by RefSeq, Apr 2012] (NCBI Entrez Gene Database, 2592)

Set type: biological term
Association: gene-biological term associations from literature-supported statements describing functions of genes
Measurement: association by literature curation

Genes (9):
- B4GALT1 (beta-1,4-galactosyltransferase 1)
- B4GALT5 (beta-1,4-galactosyltransferase 5)
- ETV4 (ETS variant transcription factor 4)
- GALT (galactose-1-phosphate uridylyltransferase)
- IL17A (interleukin 17A)
- ITGA4 (integrin subunit alpha 4)
- ITGB7 (integrin subunit beta 7)
- LCT (lactase)
- UGT8 (UDP glycosyltransferase 8)
